# decreased G-quadruplex DNA unwinding

Organism: Schizosaccharomyces pombe
Source: PomBase single-locus phenotype annotations

A cellular process phenotype observed in the vegetative growth phase of the life cycle in which the unwinding of G-quadruplex DNA structures occurs to a lower extent than normal.

Genes whose perturbation gives this phenotype (1):
- pfh1 (DNA repair and recombination protein): pfh1-L430V (amino_acid_mutation, Not assayed or wild type, gel electrophoresis) PMID:30053106

Identifier: FYPO:0006656
Synonyms: decreased G-quadruplex DNA unwinding during vegetative growth; decreased G-quartet DNA unwinding; decreased G4 DNA unwinding; reduced G-quadruplex DNA unwinding
Parent terms: is a abnormal chromosome organization; is a abnormal cellular component organization during vegetative growth
